# anterograde dendritic transport of messenger ribonucleoprotein complex

Organism: Canis lupus familiaris
Source: Gene Ontology annotations
Aspect: biological process
Evidence codes: IEA electronic annotation

The directed movement of a messenger ribonucleoprotein complex along microtubules in nerve cell dendrites towards the postsynapse.

Genes annotated directly (2):
- STAU1 (staufen double-stranded RNA binding protein 1): involved in, IEA
- STAU2 (staufen double-stranded RNA binding protein 2): involved in, IEA

Identifier: GO:0098964
Synonyms: anterograde dendritic transport of mRNA RNP complex
Parent terms: is a anterograde dendritic transport
